Transcription factor: JUND (JunD proto-oncogene, AP-1 transcription factor subunit)
Species: Homo sapiens
Database: ChEA3 tissue library, breast
Content: genes co-expressed with the factor in samples of this tissue

Co-expressed genes (300):
PHLDB3, ARHGAP9, CTB-47B8.5, CEACAMP1, IGHVII-51-2, LINC00265-3P, AC009892.5, HCG19P, CTB-83J4.3, RP11-101E5.2, RP11-750I4.2, ARAFP1, RP11-524L6.3, RPL7L1P7, POLD2P1, MTCL1P1, RP11-467P22.5, DUSP12P1, RP11-529O20.2, CRYGA, SMIM23, RP11-107P7.2, SLC2AXP1, AC007253.1, RFPL4AP5,
SLC25A1P3, IL17A, EIF4E2P1, CTC-459F4.7, RP3-388M5.8, RP11-109N23.1, NUTF2P2, RP11-104D21.1, RP11-346J10.2, OR4B2P, AC024082.3, CER1, SPATA31A6, RP13-225O21.5, AC079325.5, CCNL2P1, SSU72L3, CTD-2230M5.3, CDRT15P5, NUTF2P6, MLN, RP11-612J15.3, EIF4BP1, TRBV5-8, RP11-149P14.1,
CENPVL3, AC097359.2, BRD7P5, FOXS1, OR4C15, PRSS44P, RP11-419N10.5, FAM86GP, UBL5P3, RPSAP6, ACTN4P1, OR4A13P, VN1R34P, SSU72L4, AC105052.1, TFAP2E, RTL3, UTF1, RP11-60C6.5, CST8, TRBV12-2, RP11-448N11.1, KRTAP13-5P, RP11-455J15.1, NOS2P2,
RP11-656A10.1, AC008984.5, EEF1GP6, ELOCP23, RP11-61D1.3, RP11-713P14.1, AL591704.9, AKAP14, TPMTP4, RETREG2, OR1AA1P, FERD3L, OR2A15P, CTD-2526L21.2, RP11-983C2.1, CTB-52I2.3, OR52E3P, TTC24, POLR2J2, OR4C16, GOLGA8UP, KRT16P1, CPXCR1, ANKRD34B, OR10G9,
AC083760.1, DEFA11P, PPP1R2C, CTC-457E21.4, DEFB135, RP11-7G12.2, UNC93A, INSYN2B, HMGN2P41, RP11-241N4.2, RPL7P52, ADAM20, OR4F8P, GUSBP8, RBMXP2, RP11-451H23.2, CTC-457E21.5, VN1R8P, GOLGA8G, ARRB2, SLAMF6P1, RP11-82K18.2, RP11-185N2.1, IFNA17, RP11-40H20.5,
RP11-493E3.2, HEXIM1, RBMX2P1, RP11-109N23.6, INCA1, GOLGA8F, RP11-98L5.4, APLNR, RPS10P21, XIRP1, OR2J4P, RP11-524L6.2, RP11-169D4.3, RPL21P8, ACP7, RP11-25J3.2, PSMA8, RP11-701B6.1, SLC25A1P1, RP11-1259L22.2, TIMP4, RP5-890O15.3, XXBAC-BPGBPG34I8.1, MRPL51P2, IGHV8-51-1,
OR5AO1P, GS1-466O4.5, RP11-795H16.2, ATP5PBP2, RP11-123M21.2, AC004953.1, BIN2P2, KRT18P60, RPL7P61, CACNA1S, HNRNPA3P13, RPL7P40, NAT8, CH17-60O17.1, HNRNPA1P45, KLF8P1, BCO1, ARL2BPP4, PRSS45P, RP11-45P15.2, RPLP0P11, NTF6G, RP11-429H5.1, RP11-134L4.2, RP11-229P13.27,
RP11-327P2.7, RP5-849H19.2, IGHV3-50, AC093698.1, RP11-476B13.2, ELK1, HMGB1P48, RPS15AP34, DEFB108C, KRT16P3, IFNL3P1, FAM187B, RP11-272L13.2, NPM1P28, DCDC2C, MTND1P22, RP11-136I13.2, CTRC, KRT8P1, RPL21P126, CTD-3116E22.6, HCFC2P1, ZNF733P, RP11-684B2.5, ZNF771,
VWA2, CTD-2021A8.3, GRM5, IGHV3-52, RP11-588H23.5, VN1R9P, AC005477.1, SAP18P1, KNDC1, CTD-2331H12.5, HIGD1AP4, RP11-346J10.3, CXXC1P1, RP11-744K17.3, RP11-144A16.3, OPRL1, RP11-479F13.1, SPDYE7P, TCL1B, RP11-380N8.6, FOXN1, RP11-1152B5.1, OR11K1P, SLC25A5P6, RP4-597N16.1,
DACH2, RP11-132J14.3, CTD-2026D20.3, RP11-107P7.6, PAICSP5, RP3-432I18.1, TMPRSS11BNL, LPA, KCNG1, RP11-355K23B.1, ISL1, GPR146, ATP5MGP4, LY6G5C, RP11-101E19.7, LL0XNC01-39B3.1, RP11-74D3.2, RP11-296L22.7, PRAMEF27, AC092835.2, GMIP, RP11-133K1.1, SENP3, OR1L4, TRBV7-8,
CTD-2325K12.1, RP11-706C16.13, UNC93B4, TUBB4BP7, PRSS42P, RIN3, LCORL, RP1-232L24.2, IGHV3OR16-13, FAM86LP, OR2A12, RP11-483E23.4, EMX1, HCG27, DUSP15, C2orf69P4, TLCD5, RP11-139F4.2, MRPS21P7, CALHM5, IMMP1LP1, RP11-560O20.1, RP11-736G13.2, TSPYL2, RP11-864J10.2,
LRRC70, SPATA31A7, CTD-2313N18.8, CTC-235G5.2, DUX4L45, RP11-347H15.1, PNPT1P1, ALAS1, KIF26B, TPT1P12, TRBV10-1, RP11-290L7.5, GIP, TRAV9-2, OR51H2P, RPS3AP49, CGB3, SLC30A3, AC134915.1, OR10G4, ISX, PRSS57, TRIM75, TNPO1P3, CD8B
